# (S)-NIMODIPINE

Organism: Homo sapiens
Source: DGIdb

Targets (4):
- CYP1A2 (cytochrome P450 family 1 subfamily A member 2): DTC
- CYP2C19 (cytochrome P450 family 2 subfamily C member 19): DTC
- CYP2C9 (cytochrome P450 family 2 subfamily C member 9): DTC
- CYP3A4 (cytochrome P450 family 3 subfamily A member 4): DTC
